Organism: Rattus norvegicus
Source: Gene Ontology annotations
Aspect: molecular function
Evidence codes: IBA biological aspect of ancestor; IDA direct assay; IEA electronic annotation; ISO sequence orthology; ISS sequence or structural similarity

Genes annotated directly (1):
- Kynu: enables, IDA PMID:7236232; IDA PMID:7451426; IEA; ISS; 2 more

GO term: kynureninase activity
Catalysis of the reaction: L-kynurenine + H2O = anthranilate + L-alanine + H+. Also acts on 3'-hydroxykynurenine and some other (3-arylcarbonyl)- alanines.
Identifier: GO:0030429
Parent terms: is a hydrolase activity, acting on carbon-carbon bonds, in ketonic substances
